Organism: Gallus gallus
Source: Gene Ontology annotations
Aspect: biological process
Evidence codes: IBA biological aspect of ancestor; IEA electronic annotation; IMP mutant phenotype; ISS sequence or structural similarity

Genes annotated directly (3):
- NFIB (nuclear factor I B): involved in, IEA; ISS
- SHH (sonic hedgehog): involved in, IMP PMID:15746914
- SMO (smoothened, frizzled class receptor): involved in, IBA

Genes annotated directly: involved in, IEA (5):
- ADAM17 (ADAM metallopeptidase domain 17)
- NELL2 (neural EGFL like 2)
- GDNF (glial cell derived neurotrophic factor)
- EPHB2 (EPH receptor B2)
- ROBO3 (roundabout guidance receptor 3)

GO term: commissural neuron axon guidance
The process in which the migration of an axon growth cone of a commissural neuron is directed to its target in the brain in response to a combination of attractive and repulsive cues.
Identifier: GO:0071679
Synonyms: commissural neuron axon pathfinding
Parent terms: is a axon guidance
